Compound: PD043788
Species: Homo sapiens
Database: Probes & Drugs

Targets (15):
- HTR1B (5-hydroxytryptamine receptor 1B): biochemical pActivity 5.6
- HTR1F (5-hydroxytryptamine receptor 1F): biochemical pActivity 5.6
- HTR4 (5-hydroxytryptamine receptor 4): biochemical pActivity 5.6
- HTR5A (5-hydroxytryptamine receptor 5A): biochemical pActivity 5.6
- HTR5BP (5-hydroxytryptamine receptor 5B, pseudogene): biochemical pActivity 5.6
- HTR2C (5-hydroxytryptamine receptor 2C): biochemical pActivity 5.35
- HTR3B (5-hydroxytryptamine receptor 3B): biochemical pActivity 5.6
- HTR2A (5-hydroxytryptamine receptor 2A): biochemical pActivity 5.6
- HTR7 (5-hydroxytryptamine receptor 7): biochemical pActivity 5.6
- HTR1D (5-hydroxytryptamine receptor 1D): biochemical pActivity 5.6
- HTR6 (5-hydroxytryptamine receptor 6): biochemical pActivity 5.6
- MAOA (monoamine oxidase A): biochemical pActivity 6.22
- HTR1A (5-hydroxytryptamine receptor 1A): biochemical pActivity 5.6
- HTR3A (5-hydroxytryptamine receptor 3A): biochemical pActivity 5.6
- HTR2B (5-hydroxytryptamine receptor 2B): biochemical pActivity 5.6
